# Sensory Neuropathy, Hereditary

Organism: Homo sapiens
Source: Enrichr library DisGeNET
Set type: genes associated with a disease
Resource: https://www.disgenet.org

Genes (10):
- ATL1 (atlastin GTPase 1)
- ATL3 (atlastin GTPase 3)
- CCT4 (chaperonin containing TCP1 subunit 4)
- CCT5 (chaperonin containing TCP1 subunit 5)
- DNMT1 (DNA methyltransferase 1)
- NGF (nerve growth factor)
- NTRK1 (neurotrophic receptor tyrosine kinase 1)
- RETREG1 (reticulophagy regulator 1)
- SPTLC1 (serine palmitoyltransferase long chain base subunit 1)
- SPTLC2 (serine palmitoyltransferase long chain base subunit 2)
